Organism: Rattus norvegicus
Source: Gene Ontology annotations
Aspect: biological process
Evidence codes: ISO sequence orthology

Genes annotated directly (2):
- Shox2 (SHOX homeobox 2): involved in, ISO
- Kcnj8 (potassium inwardly-rectifying channel, subfamily J, member 8): acts upstream of or within, ISO

Further genes annotated to more specific terms (10):
- Tbx5 (T-box transcription factor 5)
- Isl1 (ISL LIM homeobox 1)
- Nkx2-5 (NK2 homeobox 5)
- Tbx18 (T-box transcription factor 18)
- Popdc2 (popeye domain cAMP effector 2)
- Tbx3 (T-box transcription factor 3)
- Popdc1 (popeye domain cAMP effector 1)
- Maml1 (mastermind-like transcriptional coactivator 1)
- Bmpr1a (bone morphogenetic protein receptor type 1A)
- Mesp1 (mesoderm posterior bHLH transcription factor 1)

GO term: cardiac pacemaker cell differentiation
The process in which a relatively unspecialized cell acquires specialized features of a pacemaker cell. Pacemaker cells are specialized cardiomyocytes that are responsible for regulating the timing of heart contractions.
Identifier: GO:0060920
Parent terms: is a cardiac muscle cell differentiation
Child terms with annotated genes: sinoatrial node cell differentiation (7); atrioventricular node cell differentiation (5); cardiac pacemaker cell development (10); cardiac pacemaker cell fate commitment (3)
